Organism: Homo sapiens
Source: ChEA3 tissue library, lymphatic
Content: genes co-expressed with the factor in samples of this tissue

Co-expressed genes (300):
CHRNA3, PITPNM2, EPHB6, ELOVL4, SOX4, TCF12, CCR9, SLC7A3, CD1A, CD1E, KRT17P1, SATB1, CD1B, BHLHE23, GAL3ST4, GRAP2, NAT14, UGT3A2, TSHR, ABCD3, TERT, CALN1, GJB6, ADGRB2, LEF1,
TRBV4-3, PXYLP1, TFDP2, ARPP21, MAP1A, RAG2, ABCG4, CD8B2, SH2D7, PRL, NSD2, UHRF1, SMPD3, SCAI, TRBV12-4, DNTT, PTCRA, TMPO, MTA3, CD8B, HDAC7, PAFAH2, C11orf16, IKZF2, OR10T2,
TRBC2, CHD1, TENM1, TBATA, SRY, MCHR1, CBX2, KRT5, TRBV12-5, COL17A1, GAPDHP37, ASPM, MKI67, INTS1, BCL11B, TRBV12-3, RAG1, CAMK4, EI24P2, NLGN4X, PLCL1, CEP128, PRKCG, LETM1, STMN1,
SH3GL3, TBC1D19, CEP85L, DMRT2, FBXL12, PTAR1, DRP2, SSTR3, AOX3P, RAD23BP1, GSE1, TRBV15, TRBV5-7, E2F2, LDLRAD4, OPALIN, OSBPL5, SLC18A2, THEMIS, TRBV5-6, KRT31, RPL7P45, SERPINB12, ANAPC1P1, GPRASP3P1,
OR10T1P, PI4KA, TOP2A, TRBV3-2, HSPA8P20, SH3TC1, PTP4A2, TRBV30, SMC4, IRS1, H2AC8, ARHGEF7, NEIL3, H2AC14, GPC2, SLC27A6, VWC2L, IL36A, OBSCN, TCF7, TRBV9, PPP2R3B, DSC3, USP32P3, KIF14,
PLXDC1, TRBV5-5, RHPN1, TRBV8-2, TRBV4-2, PTK7, H2BC4, PRSS59P, MSI2, H2BC13, CCL25, TRBV13, ZNF280D, H2AC16, H3C10, NCAPD2, OR10K2, H2BC17, RP11-723O4.6, TRBV4-1, TRAJ11, KRT33B, AC006994.1, TUBB, NMNAT1P1,
TTC24, CST4, CDK6, CYP2U1, KRT17P2, MTCO2P1, RP11-114N19.5, RPL17P3, FOXO6, NTF4, TRBV6-7, PRSS16, H2BC6, TRBV6-2, TRAV41, AC007253.1, H2BC9, ITPR2, MYB, TRBV20-1, H2BC12L, H2BC14, CFC1, AOX2P, MOB1B,
TRAJ38, PELI2, CD3G, ABCF2P2, KCNA1, TRAJ40, H4C11, INCENP, MDM4, H2BC7, H2AC13, H2BC5, CCDC171, ST8SIA2, HIRA, CTSV, H2AC19, DSG1, DAPK1, H2AC20, H2BC27P, KRT14, PPP1R1C, DGKA, CIB2,
SMIM24, TRAJ13, PHC1, GFI1, STOX1, ADORA2A, FOXN1, TTC7A, NUCB2, LMNB1, H3C7, H2BC3, ZBTB18, CASTOR2, FYB2, CTD-2105E13.6, MED13L, H4C14, TRBV6-1, SFPQ, RP11-666F17.2, S100A14, H3C2, TTK, IGHVIII-38-1,
TRBV1, H2AC6, NONO, PAX1, SLIT1, PTGDR2, H2BC10, AIRE, SLC46A2, KRT15, SAMD1, CENPF, H3C3, ADA, H4C4, LBR, CCDC14, NEU3, TRAJ51, HP1BP3, KRT77, EDEM1, PAXIP1, RP11-17E4.1, TRBV23-1,
BUB1B, SBK1, SMARCD1, MAL, KLF13, TRAV40, TP63, PCSK5, H4C1, H3C4, RMND5A, IGHV3-19, GOLGA3, SLC9C1, PRSS58, H4C8, RP11-126O22.8, ARL5C, AXIN2, RP1-34B20.21, PSMB11, KRT79, UMODL1, NREP, RBM15B,
IVL, LDHAP2, MPHOSPH9, IGHVIII-44, HNRNPA3P11, H2BC15, ARHGAP19, AL109927.1, ITGA4, H4C6, POLI, RTL10, H2AC17, MAPK4, CD8A, DDR1, KRT38, USP7, DSG3, TRBV7-4, SNRPFP2, KRT17, H1-2, JPH1, PCMTD2

Transcription factor: ZNF496 (zinc finger protein 496)
